POLR2AphosphoS5 Panc1 hg19
Homo sapiens, Enrichr library ENCODE TF ChIP-seq 2015

Set type: target genes near binding peaks of a transcription factor in ChIP experiments
Resource: http://genome.ucsc.edu/ENCODE/downloads.html

Genes (1655):
AACS, AARSD1, ABCB7, ABHD10, ABHD12, ABHD18, ABHD3, ABRAXAS2, ABTB2, ACAA1, ACAD10, ACADS, ACADSB, ACO1, ACOT13, ACOX3, ACP2, ACSF3, ACSL3, ACSL4, ACTN1, ACTR3B, ACTR5, ACTR6, ACY1,
ADA, ADAM17, ADAT1, ADAT2, ADH5, ADO, ADPRM, AEBP2, AFG2B, AGBL3, AGGF1, AGO1, AGPAT4, AGPS, AIMP2, AIP, AK1, AKAP10, AKIRIN2, AKR7A2, ALAD, ALAS1, ALDH1A3, ALDOA, ALDOC,
ALG1, ALG10B, ALG12, ALG5, ALG6, ALKBH2, ALKBH4, AMACR, ANAPC13, ANKEF1, ANKRD20A5P, ANKRD34A, ANXA5, AOPEP, AP1B1, AP2A2, AP4B1, AP5M1, AP5S1, APBB3, APC, APEX1, API5, APMAP, APOOL,
APPBP2, APTX, AQR, AREL1, ARF3, ARFGAP1, ARFGEF2, ARHGAP27, ARHGEF18, ARHGEF28, ARK2N, ARL14EP, ARL4D, ARL8B, ARMC1, ARMC2, ARMCX4, ARRDC2, ARSG, ASAH2B, ASB8, ASCC2, ASCC3, ASH2L, ASNSD1,
ASPM, ASTE1, ATF1, ATF6, ATF6B, ATF7IP2, ATG13, ATG14, ATG16L1, ATG16L2, ATG4D, ATOX1, ATP13A1, ATP5F1C, ATP6V0A1, ATP6V0E1, ATR, ATXN7L1, AXIN1, B4GALNT1, B4GALT1, B4GALT7, B9D2, BAG3, BAG4,
BASP1, BBS5, BCAR3, BCAS2, BCAS4, BCAT2, BCKDK, BCL2L2, BCL2L2-PABPN1, BCL7A, BDNF-AS, BIN3, BLTP3B, BLVRA, BMAL2, BMERB1, BORCS5, BRD8, BRF2, BRMS1, BTBD3, BTG2, BUB1B, BYSL, C12orf60,
C19orf53, C22orf23, C2CD5, C3orf38, C3orf52, C5orf22, C5orf63, C6orf89, C8orf82, CA8, CAAP1, CAB39L, CABCOCO1, CACNB1, CALM1, CALR3, CALU, CAMK1, CAMTA2, CANT1, CAPZA2, CARNMT1, CASP4, CAT, CBLL1,
CBX8, CC2D2B, CCDC121, CCDC126, CCDC127, CCDC159, CCDC180, CCDC191, CCDC25, CCDC28A, CCDC32, CCDC43, CCDC51, CCDC7, CCDC71, CCDC86, CCDC87, CCDC88A, CCDC93, CCNG1, CCNJL, CCT3, CD46, CDADC1, CDC123,
CDC16, CDC26, CDC37L1, CDC42EP1, CDC42EP2, CDC42SE2, CDC50A, CDC73, CDCA7L, CDK1, CDK2, CDK20, CDK5RAP1, CDK5RAP2, CDK7, CDKAL1, CDKL3, CDPF1, CEBPZ, CENPC, CENPK, CENPW, CEP120, CEP20, CEP290,
CEP44, CEP72, CEP85, CES2, CFAP20DC, CFAP298, CFAP97, CFDP1, CHAF1B, CHCHD10, CHCHD2, CHD8, CHLSN, CHMP1B, CHMP2B, CHTF8, CIAO1, CIAO2B, CIAO3, CIAPIN1, CINP, CIP2A, CISD2, CKAP5, CKB,
CLASP2, CLCC1, CLCN3, CLCN7, CLEC16A, CMAS, CMTR1, CNIH4, CNKSR1, CNKSR3, CNNM2, CNOT4, CNOT7, CNPY2, CNST, CNTROB, COA4, COA5, COA6, COG3, COG8, COMMD1, COMMD2, COPB2, COPG2,
COPS2, COPS7A, COPS9, COQ5, COQ8B, COQ9, COTL1, COX16, COXFA4L3, CPAP, CPD, CPQ, CPSF4, CPTP, CRBN, CRISPLD2, CRLF3, CRYBB2P1, CSNK2A1, CSPP1, CSTF3, CSTPP1, CTNNB1, CTNS, CTSC,
CTTNBP2NL, CTU2, CUL1, CWF19L1, CWF19L2, CXorf38, CYB5D1, CYB5R4, CYB5R5, DARS2, DBT, DCAF10, DCP1A, DCPH1, DCTD, DCUN1D1, DDHD1, DDHD2, DDIAS, DDX18, DDX19B, DDX24, DDX27, DDX39A, DDX59,
DEPDC1B, DEPDC7, DGAT1, DGCR6L, DHCR24, DHX34, DHX38, DHX57, DIAPH2, DIAPH3, DIP2B, DLL4, DNAJA2, DNAJB2, DNAJB9, DNAJC11, DNAJC19, DNAJC24, DNAJC28, DNAJC30, DNASE2, DOLPP1, DPAGT1, DPH1, DPH2,
DPH3, DPH5, DRC4, DRG1, DRG2, DTD2, DTX3L, DUS1L, DYNC1H1, DYNC2H1, DYNLT1, EAF1, EARS2, EBLN3P, ECE1, EDARADD, EDC3, EDEM2, EFNA4, EFR3A, EHHADH, EI24, EID1, EIF1B, EIF2B1,
EIF2D, EIF2S1, EIF3E, EIF3G, EIF3H, EIF3M, EIF4EBP2, EIF5B, ELAC1, ELMOD2, ELOF1, ELOVL1, EMC10, EMC3, EMG1, ENDOD1, ENTPD3-AS1, ENY2, EOLA2, EOMES, EPB41L2, EPG5, EPHX1, ERCC1, ERCC5,
ERCC8, ERGIC3, ERICH1, ERLEC1, ERLIN2, ERMP1, ERO1A, ERV3-1, ESCO1, ESCO2, ESPL1, ESS2, ETFA, ETHE1, ETNK1, ETV1, EVPL, EXOC2, EXOC5, EYA3, F8A3, FAAH, FADD, FAHD1, FAHD2A,
FAHD2B, FAM111A, FAM114A2, FAM218A, FAM227B, FAM27B, FAM53B, FAM86B2, FANCB, FANCD2, FARSA, FASTKD3, FASTKD5, FBXL3, FBXL6, FBXL8, FBXL9P, FBXO21, FBXO36, FBXO38, FBXO6, FBXW2, FBXW8, FCHSD1, FEM1A,
FGF14-IT1, FGF7P3, FIP1L1, FKBPL, FLJ30679, FLVCR1-DT, FMC1, FNBP1L, FOXRED2, FPGT, FPGT-TNNI3K, FRA10AC1, FRMD5, FRMD8, FSAF1, FSIP1, FTSJ1, G2E3, GADD45GIP1, GALNT2, GALNT4, GANAB, GAR1, GARRE1, GAS2L3,
GATAD1, GATB, GCA, GCC1, GCLM, GCNT2, GDAP2, GEM, GEMIN2, GEMIN5, GEMIN7, GET1, GFM2, GGNBP2, GK5, GLB1, GLG1, GLI4, GLIPR1L2, GLRX3, GNAI3, GNB1, GNPAT, GNPDA1, GNPDA2,
GNPTG, GOLGB1, GON4L, GON7, GORAB, GORASP1, GOT2, GPATCH2L, GPATCH8, GPHRB, GPKOW, GPN3, GPRASP3, GPS1, GPX8, GRB2, GREB1L, GRHPR, GSTK1, GTF2A2, GTF2H2B, GTF3C5, GTPBP10, GTPBP4, GTSE1,
GUSBP1, GUSBP2, GYG1, H2BC12, H2BC5, H2BC8, H3C11, HACD3, HACE1, HADH, HAGH, HAP1, HAT1, HAUS2, HAUS5, HAUS8, HBEGF, HBS1L, HCG25, HDAC3, HEATR5A, HEATR5B, HEBP2, HELB, HES2,
HES6, HEXB, HIBADH, HIC2, HIF1A, HIGD1A, HINT3, HM13, HMGN3, HMGXB4, HNRNPA2B1, HNRNPM, HROB, HS1BP3, HSBP1, HSD17B10, HSD17B11, HSD17B12, HSDL2, HSF1, HSF2, HSF2BP, HSPBAP1, HTATSF1, HTT,
ICMT, IFI6, IFRD2, IFT56, IKZF5, IMMP1L, IMMP2L, IMP3, INPP5E, INTS1, INTS12, INTS14, INTS5, INTS8, IP6K2, IPO8, IPPK, IQCB1, IRAK1BP1, IREB2, IRS2, ITPA, ITPRIPL1, KANSL2, KARS1,
KAT2A, KBTBD6, KBTBD7, KCNG3, KCNK7, KCTD14, KCTD21, KDELR2, KDM4C, KDM5A, KDM5C, KHDC4, KHDRBS3, KHNYN, KHSRP, KIAA1191, KIF20B, KIF2C, KIF4A, KIF9, KITLG, KLF2, KLF3, KLHDC4, KLHL17,
KLHL18, KLHL20, KLHL28, KLHL4, KLHL7, KPNA2, KPNA6, KPNB1, KRABD4, KYAT1, L3MBTL1, L3MBTL2, LACTB, LAMTOR3, LARS1, LAS1L, LCLAT1, LDAH, LDLRAP1, LEMD2, LEPROTL1, LGALS3BP, LHPP, LIG4, LINC00115,
LINC00265, LINC01547, LMTK2, LNPK, LOC100128164, LOC100130581, LOC100130691, LOC100130855, LOC100131234, LOC100131564, LOC100272228, LOC100286844, LOC100287765, LOC100288069, LOC100288842, LOC100288846, LOC100499466, LOC100499484, LOC100505549, LOC100506844, LOC100506866, LOC100506994, LOC100507053, LOC100507173, LOC100507240,
LOC100507266, LOC100507299, LOC145216, LOC150776, LOC158572, LOC253039, LOC339803, LOC374443, LOC375190, LOC387647, LOC401397, LOC401980, LOC440288, LOC642826, LOC643650, LOC643770, LOC645166, LOC654342, LOC728024, LOC728323, LOC729234, LOC729506, LOC730102, LOH12CR2, LRRC40,
LRRC57, LRRC73, LRRCC1, LRRFIP2, LRRIQ3, LRWD1, LSM10, LSM7, LTN1, LURAP1L, LUZP1, LYPLA1, LYSET, M6PR, MAD2L1BP, MAGED1, MAGOHB, MAGT1, MAN2B1, MANBA, MAP1S, MAP2K4, MAP3K5, MAP3K7, MAPK14,
MAPKAP1, MARCHF5, MARK3, MARVELD2, MASTL, MAVS, MBIP, MBTPS1, MBTPS2, MCAT, MCCC1, MCM6, MCMDC2, MCU, MDM4, ME2, MED1, MED12, MED15, MED23, MED25, MED4, MED9, MESD, METAP1D,
METAP2, METTL14, METTL18, METTL22, METTL25, METTL3, METTL5, METTL6, MFAP3, MGC16275, MGC72080, MICU1, MIMS1, MINDY2, MINDY3, MIPOL1, MIR3178, MIR3180-3, MIR3180-4, MIR320A, MIR3928, MIR4442, MIR4453HG, MLF1, MLPH,
MMS22L, MMUT, MNAT1, MNMIP1, MOB1B, MOB3A, MOCS2, MOGS, MON1B, MORC2-AS1, MOSPD1, MPHOSPH6, MPP1, MPV17L, MPV17L2, MRC2, MRE11, MRFAP1L1, MRM1, MRM3, MRPL21, MRPL22, MRPL35, MRPL39, MRPL50,
MRPL52, MRPL55, MRPL9, MRPS15, MRPS17, MRPS18A, MRPS2, MRPS27, MRPS30, MRPS31, MRS2, MSH6, MSN, MST1R, MSX2, MTDH, MTERF1, MTERF2, MTMR3, MTO1, MTRF1, MTRF1L, MTRR, MXD3, MYBBP1A,
MYO10, MYO1B, MYO1C, MYO1E, MYSM1, N4BP2, N4BP2L2, NAA16, NAA20, NADK2, NAF1, NAT9, NAXD, NBPF3, NCAPH2, NCBP1, NCBP2, NCSTN, NDEL1, NDFIP1, NDUFA11, NDUFA12, NDUFA5, NDUFAB1, NDUFAF1,
NDUFAF2, NDUFAF4, NDUFAF6, NDUFAF7, NDUFB10, NDUFB4, NDUFB6, NDUFS8, NDUFV1, NECAP1, NEK7, NEK9, NEMF, NEMP1, NFATC3, NFRKB, NFXL1, NICOL1, NIF3L1, NKAP, NKAPP1, NMT1, NOA1, NOAZFP, NOB1,
NOL6, NOL8, NOL9, NOM1, NOMO2, NOP14, NOSIP, NPEPPS, NPHP1, NPHP4, NR1D1, NR1H2, NRBF2, NRF1, NSDHL, NSL1, NSMCE1, NSMCE2, NSMCE3, NSMF, NSUN6, NUBPL, NUDT16, NUDT18, NUDT22,
NUF2, NUFIP1, NUP43, NUP50, NUP93, NXPE3, OAT, OCRL, OFD1, OGFOD3, OPA1, ORC1, ORC2, ORC3, ORC5, ORMDL3, OSBPL8, OSGEP, OST4, OTUD3, OTUD6B, PABIR2, PABPC4, PACRGL, PAICS,
PAPOLG, PAQR3, PARL, PARPBP, PARS2, PCDH18, PCDHB2, PCED1A, PCLAF, PDCD11, PDCD7, PDCL3, PDE3B, PDIA5, PDLIM5, PDS5A, PEBP1, PECR, PET117, PEX11G, PEX19, PEX26, PFAS, PFDN5, PGAP3,
PGAP4, PGBD1, PGM2, PHB1, PHB2, PHF20L1, PI4KAP2, PIAS2, PIGH, PIGK, PIGM, PIGT, PIGY, PIH1D1, PIH1D2, PIK3C3, PIK3R4, PIP4K2C, PITPNA, PKD2, PKD2L2, PKIG, PKN3, PLA2G15, PLAC8,
PLCB3, PLD3, PLEKHF2, PLEKHM3, PLOD1, PLPP5, PLPPR2, PLRG1, PLXNA3, PLXNB2, PM20D2, PMAIP1, PMEL, PML, PMPCA, PMPCB, PNPO, POFUT1, POLA1, POLE, POLE4, POLQ, POLR1C, POLR2C, POLR2F,
POLR2J, POLR2J2, POLR2K, POLR3D, POMT1, PON2, PPHLN1, PPIF, PPIH, PPL, PPM1B, PPP1CB, PPP1CC, PPP1R15B, PPP1R7, PPP2R1B, PPP3CC, PPP5C, PRAF2, PRDM4, PREB, PRECSIT, PRELID3A, PRELID3B, PRIM2,
PRKRA, PRMT2, PRMT2IP, PRMT6, PRMT7, PROCA1, PRP4K, PRPF18, PRPF38A, PRPF38B, PRPF39, PRPF4, PRPSAP2, PSEN1, PSMA2, PSMA3, PSMC1, PSMD12, PSMD6, PSMG4, PTPDC1, PTPN13, PTPN18, PTPN6, PTRH2,
PTTG1IP, PUS7L, PVR, PWWP2A, PXDC1, QKI, QNG1, QTGAL, QTRT1, R3HCC1L, RAB12, RAB32, RAB3D, RAB3GAP2, RAB5B, RAB5C, RAB7A, RAB9A, RABGAP1L, RABL2B, RAD17, RAD18, RAD51B, RAD51C, RAD52,
RALB, RALGAPA1, RANBP3, RANBP6, RANGRF, RAP1A, RAPGEF3, RARS1, RARS2, RASD1, RB1CC1, RBIS, RBM14, RBM14-RBM4, RBM26-AS1, RBM45, RBM5, RCHY1, RCN2, RDH14, RDM1, RECQL, REEP3, REPIN1, REPS1,
RFC1, RFC3, RFC5, RFT1, RGPD5, RGS2, RHBDF2, RHNO1, RHOBTB3, RHOT2, RIBC2, RIDA, RIGI, RIOK1, RIOX1, RLIG1, RNASEH2A, RND1, RNF10, RNF11, RNF114, RNF149, RNF166, RNF185, RNF2,
RNF25, RNF8, RNPC3, RPAP2, RPAP3, RPL14, RPL23AP7, RPS19BP1, RPS28, RPS6, RPSA, RPUSD2, RPUSD3, RPUSD4, RRAGB, RRP1B, RRP8, RRS1, RSBN1, RSRC2, RTCA, RTF2, RTL8C, RTN3, RTRAF,
RUBCN, RUNDC1, RWDD2B, RWDD3, RWDD4, SAAL1, SACK1D, SAMM50, SAP30BP, SAP30L-AS1, SAR1A, SAR1B, SC5D, SCFD2, SCO1, SDC2, SDCBP, SDHA, SDSL, SEC22B, SEC23A, SEC23IP, SEC62, SEC63, SECISBP2L,
SELENOK, SELENOO, SELENOT, SEPTIN11, SEPTIN7, SERGEF, SERTAD1, SETDB1, SF3B5, SGPL1, SGTA, SH3RF1, SHARPIN, SHISA4, SHKBP1, SHLD2, SIKE1, SIRT6, SKIC3, SKIC8, SKP2, SLC12A4, SLC22A20P, SLC22A5, SLC25A15,
SLC25A16, SLC25A30, SLC25A43, SLC25A53, SLC29A2, SLC2A8, SLC30A5, SLC30A9, SLC35A3, SLC35B3, SLC35G1, SLC36A1, SLC37A3, SLC37A4, SLC39A11, SLC49A4, SLC52A2, SLC66A1, SLC67A2, SLC6A6, SLC7A6OS, SLC8B1, SLIRP, SLMO2-ATP5E, SLTM,
SLU7, SLX4, SMAD1, SMARCD1, SMARCD2, SMC5, SMDT1, SMG6, SMG8, SMIM10, SMIM11, SMIM15, SMIM7, SMIM8, SMOX, SMPD2, SMYD3, SMYD4, SNAI1, SNAPC2, SNAPIN, SNHG11, SNHG7, SNIP1, SNORD97,
SNRK, SNRNP27, SNRPB2, SNURF, SNX11, SNX19, SNX2, SNX21, SNX24, SNX4, SNX6, SNX9, SOAT1, SOCS1, SOD1, SOX13, SOX18, SP100, SP2, SPAG16, SPATS2, SPC25, SPECC1, SPECC1L, SPHK1,
SPICE1, SPIN2B, SPIN3, SPIN4, SPOUT1, SPPL2B, SPSB1, SPTLC1, SRBD1, SRFBP1, SRP14, SRP68, SRP72, SRSF11, SSR1, SSR3, STAG3L4, STARD3, STARD3NL, STAT1, STEEP1, STIMATE, STIMATE-MUSTN1, STK26, STK38,
STK38L, STOM, STOML1, STRAP, STX12, STX18, STXBP2, SUCLA2, SUGT1P3, SUMF1, SUPT20H, SUPT3H, SURF1, SURF2, SURF4, SURF6, SYAP1, SYNJ1, SYNM, SYS1-DBNDD2, SZT2, TAB1, TACO1, TAF11, TAF13,
TAF1A, TAF6L, TANGO6, TAPT1-AS1, TASP1, TATDN3, TBC1D12, TBC1D13, TBC1D15, TBC1D20, TBC1D7, TBCE, TBCEL, TBP, TCEA1, TCEAL9, TCHP, TCTA, TCTN1, TDP1, TECPR2, TEKT4P2, TEP1, TESMIN, TEX10,
TEX264, TEX30, TFIP11, TGDS, TGFB1, TGFBR2, THADA, THAP5, THAP6, THAP8, THSD1P1, TICAM1, TIMM29, TIMM9, TIPARP, TJAP1, TK1, TM2D2, TM7SF3, TMCO6, TMED7, TMED7-TICAM2, TMED8, TMED9, TMEM107,
TMEM115, TMEM135, TMEM161B, TMEM164, TMEM169, TMEM177, TMEM184C, TMEM214, TMEM263, TMEM35B, TMEM50A, TMEM50B, TMEM62, TMEM65, TMEM67, TMEM70, TNFAIP8, TNFRSF10A, TNFRSF10D, TOMM22, TOMM34, TOP3B, TOR1A, TOR1AIP2, TOR1B,
TP53TG1, TPK1, TPRKB, TPST1, TRADD, TRAF1, TRAFD1, TRAIP, TRAPPC11, TRAPPC12, TRAPPC13, TRAPPC2, TRAPPC6B, TRIAP1, TRIM11, TRIM16L, TRIM38, TRIM4, TRIM44, TRIM7, TRIT1, TRMT1, TRMT10C, TRNAU1AP, TRNT1,
TRPC1, TRPC4AP, TRPT1, TSC1, TSC22D4, TSKU, TSLIG3B, TSN, TSPYL5, TSR2, TSR3, TTC1, TTC14, TTC21A, TTC28-AS1, TTC31, TTF1, TTK, TTLL13, TTPAL, TUBB2A, TUBGCP5, TUFM, TUT7, TWF1,
TXLNG, TXNL1, TXNRD2, TYW3, TYW5, UBA1, UBA3, UBE2A, UBE2D4, UBE2H, UBE2Q2P2, UBE2W, UBE3D, UBE4A, UBL5, UBOX5, UBQLN2, UBR1, UBR2, UBXN2B, UCK1, UEVLD, UFD1, UGGT2, UHRF2,
ULK4P3, UNC50, UNC93B1, UPF3B, URB1-DT, URGCP, USB1, USP10, USP14, USP39, USP48, USP6NL, UTP18, UTP20, UTP4, UTP6, UVRAG, VAC14, VAMP3, VASN, VCF1, VCF2, VDAC1, VEGFA, VMP1,
VPS11, VPS25, VPS33B, VPS37A, VPS4B, VPS53, VRK1, VSIG10, VTI1A, VTRNA1-2, WARS1, WASHC5, WDR18, WDR25, WDR48, WDR53, WDR70, WDR73, WDR76, WDR89, WHAMMP3, XPA, XPC, XPNPEP1, XRCC2,
XRCC4, XTBD1, YEATS2, YIPF2, YIPF3, YIPF5, YJU2, YKT6, YTHDC1, YTHDC2, YWHAE, ZBED8, ZBED8L, ZBTB17, ZBTB20, ZBTB3, ZC3H11A, ZC3H12A, ZC3H13, ZC3H8, ZC3HAV1L, ZC3HC1, ZCCHC10, ZCCHC4, ZCRB1,
ZDHHC13, ZDHHC3, ZFAND1, ZFP2, ZFP82, ZFYVE16, ZFYVE26, ZKSCAN4, ZMAT3, ZMYM1, ZMYM2, ZNF136, ZNF138, ZNF155, ZNF169, ZNF175, ZNF182, ZNF197, ZNF202, ZNF205, ZNF211, ZNF212, ZNF214, ZNF215, ZNF224,
ZNF23, ZNF233, ZNF251, ZNF252P, ZNF264, ZNF266, ZNF267, ZNF271P, ZNF281, ZNF286A, ZNF292, ZNF317, ZNF329, ZNF337, ZNF347, ZNF35, ZNF350, ZNF354B, ZNF394, ZNF397, ZNF426, ZNF431, ZNF44, ZNF440, ZNF445,
ZNF45, ZNF461, ZNF484, ZNF493, ZNF503, ZNF511, ZNF517, ZNF518B, ZNF519, ZNF528, ZNF530, ZNF543, ZNF562, ZNF575, ZNF585B, ZNF593, ZNF605, ZNF611, ZNF613, ZNF614, ZNF621, ZNF625, ZNF625-ZNF20, ZNF658, ZNF674,
ZNF681, ZNF684, ZNF692, ZNF696, ZNF700, ZNF707, ZNF708, ZNF737, ZNF749, ZNF763, ZNF765, ZNF767P, ZNF771, ZNF773, ZNF785, ZNF813, ZNF829, ZNF844, ZNF85, ZNF878, ZNF90, ZNF91, ZP3, ZPR1, ZRSR2,
ZSCAN12, ZSCAN2, ZSCAN21, ZSCAN23, ZSCAN30
